Set: GOBP_C_TERMINAL_PROTEIN_LIPIDATION
Species: Mus musculus
Database: MSigDB 2026.2.Mm, GO biological process
Description: C-terminal protein lipidation
Exact source: GO:0006501

Members (7):
- Atg16l1 (autophagy related 16 like 1)
- Atg5 (autophagy related 5)
- Atg7 (autophagy related 7)
- Igtp (interferon gamma induced GTPase)
- Irgm1 (immunity-related GTPase family M member 1)
- Irgm2 (immunity-related GTPase family M member 2)
- Wipi2 (WD repeat domain, phosphoinositide interacting 2)
